Structure: germarium
Species: Drosophila melanogaster
Database: Alliance of Genome Resources curated wild-type expression
Description: Anterior region of the ovariole, that is connected to posterior egg chambers.
Identifier: FBbt:00004866
Parent terms: is a multi-tissue structure; is a female-specific anatomical entity; part of ovariole
Child terms with annotated genes: germarium region 1 (91); germarium region 2 (67); germarium region 3 (35); cystoblast (14); terminal filament (31); follicle stem cell (15); escort cell (16); female fusome (3); prefollicle cell (5); female germline 16-cell cyst (4)

Genes expressed here (138):
- gro (groucho): (adult stage, immunohistochemistry) PMID:21949861
- coil (coilin): (oogenesis, immunohistochemistry) PMID:19158395
- Mbs (Myosin binding subunit): (oogenesis, immunohistochemistry) PMID:23936219; (adult stage, immunohistochemistry) PMID:23936219
- cas (castor): (adult stage, immunohistochemistry) PMID:23610413; (oogenesis, immunohistochemistry) PMID:23610413
- Crag (Calmodulin-binding protein related to a Rab3 GDP/GTP exchange protein): (oogenesis, immunohistochemistry) PMID:18331716
- Rtnl1 (Reticulon-like1): (adult stage, in situ reporter) PMID:18355804
- beta-Spec (beta Spectrin): (oogenesis, immunohistochemistry) PMID:9012516
- Fmr1 (Fragile X messenger ribonucleoprotein 1): (adult stage, immunohistochemistry) PMID:17519221
- Imp (IGF-II mRNA-binding protein): (oogenesis, in situ reporter) PMID:16476777
- Smurf (SMAD specific E3 ubiquitin protein ligase): (adult stage, RNA in situ) PMID:21145463
- dlp (dally-like): (adult stage, in situ reporter) PMID:25267296; (adult stage, immunohistochemistry) PMID:23093424; 1 more
- Sumo (Small ubiquitin like modifier): (oogenesis stage S5, immunohistochemistry) PMID:23637637; (oogenesis stage S2, immunohistochemistry) PMID:23637637; 8 more
- otu (ovarian tumor): (oogenesis, immunohistochemistry) PMID:1737618; (adult stage, immunohistochemistry) PMID:1737618
- Pdcd4 (Programmed cell death 4): (adult stage, in situ reporter) PMID:22252300; (adult stage, RNA in situ) PMID:22252300
- ph-p (polyhomeotic proximal): (oogenesis, RNA in situ) PMID:28305949; (adult stage, RNA in situ) PMID:28305949
- Pym (Partner of Y14 and Mago): (adult stage, immunohistochemistry) PMID:24967911
- Vha16-1 (Vacuolar H[+] ATPase 16kD subunit 1): (adult stage, in situ reporter) PMID:18355804
- mael (maelstrom): (adult stage, immunohistochemistry) PMID:9409682; (adult stage, immunohistochemistry) PMID:24381196; 2 more
- ck (crinkled): (adult stage, immunohistochemistry) PMID:25236597; (oogenesis, immunohistochemistry) PMID:25236597
- Pka-C1 (Protein kinase, cAMP-dependent, catalytic subunit 1): (adult stage, RNA in situ) PMID:7734392; (oogenesis, RNA in situ) PMID:7734392
- gus (gustavus): (adult stage, immunohistochemistry) PMID:12479811
- Calr (Calreticulin): (adult stage, in situ reporter) PMID:18355804
- CG4404 (uncharacterized protein): (adult stage, RNA in situ) PMID:22252300
- TER94 (Transitional endoplasmic reticulum 94): (adult stage, in situ reporter) PMID:18355804; (oogenesis, protein expression) PMID:10564274; 1 more
- glob1 (globin 1): (oogenesis, immunohistochemistry) PMID:27503269; (oogenesis, RNA in situ) PMID:27503269
- Pc (Polycomb): (adult stage, immunohistochemistry) PMID:8095152; (oogenesis, immunohistochemistry) PMID:8095152
- fs(1)K10 (female sterile (1) K10): (oogenesis, transcript expression) PMID:1959135; (adult stage, transcript expression) PMID:1959135
- tmod (tropomodulin): (adult stage, immunohistochemistry) PMID:18355804; (adult stage, in situ reporter) PMID:18355804
- Gyc32E (Guanylyl cyclase at 32E): (adult stage, northern) PMID:8104831; (oogenesis, RNA in situ) PMID:11061421; 1 more
- grau (grauzone): (oogenesis, in situ reporter) PMID:10683177; (adult stage, in situ reporter) PMID:10683177
- solo (sisters on the loose): (adult stage, in situ reporter) PMID:23874232; (adult stage, in situ reporter) PMID:20142422
- twin (twin): (adult stage, RNA in situ) PMID:24286029
- tor (torso): (oogenesis, RNA in situ) PMID:2927509; (adult stage, RNA in situ) PMID:2927509
- heph (hephaestus): (oogenesis, immunohistochemistry) PMID:19131435
- His2Av (Histone H2A variant): (adult stage, immunohistochemistry) PMID:22024169
- lqfR (liquid facets-Related): (oogenesis, immunohistochemistry) PMID:22043285
- cid (centromere identifier): (adult stage, immunohistochemistry) PMID:23874232
- Caf1-55 (Chromatin assembly factor 1, p55 subunit): (oogenesis, immunohistochemistry) PMID:22241697
- brat (brain tumor): (oogenesis, RNA in situ) PMID:21238926
- Rab11 (Rab11): (oogenesis, immunohistochemistry) PMID:18640060; (adult stage, in situ reporter) PMID:18355804
- hts (hu li tai shao): (oogenesis, immunohistochemistry) PMID:9012516; (adult stage, immunohistochemistry) PMID:14973291
- oaf (out at first): (adult stage, in situ reporter) PMID:7768442; (oogenesis, in situ reporter) PMID:7768442
- Sap-r (Saposin-related): (adult stage, in situ reporter) PMID:18355804
- stil (stand still): (oogenesis, RNA in situ) PMID:9093851; (adult stage, RNA in situ) PMID:9093851
- Mucin-D: (oogenesis stage S1, immunohistochemistry) PMID:10633855
- loco (locomotion defects): (adult stage, RNA in situ) PMID:11731228
- Aos1 (Activator of SUMO 1): (oogenesis, RNA in situ) PMID:18755298
- pit (pitchoune): (oogenesis, RNA in situ) PMID:9716523; (adult stage, RNA in situ) PMID:9716523
- flw (flapwing): (oogenesis, in situ reporter) PMID:23936219; (adult stage, in situ reporter) PMID:23936219
- sktl (skittles): (oogenesis, RNA in situ) PMID:27747405
- armi (armitage): (adult stage, immunohistochemistry) PMID:24381196; (oogenesis, immunohistochemistry) PMID:24381196
- Kots (Kotsubu): (adult stage, RNA in situ) PMID:22252300
- Mettl3 (Methyltransferase like 3): (oogenesis, RNA in situ) PMID:21873203
- Sec63 (Secretory 63): (adult stage, in situ reporter) PMID:18355804
- Sec61alpha (Sec61 alpha subunit): (adult stage, in situ reporter) PMID:18355804; (oogenesis, in situ reporter) PMID:17327273; 1 more
- stg (string): (oogenesis stage S2, in situ reporter) PMID:11731454; (adult stage, in situ reporter) PMID:11731454; 1 more
- dally (division abnormally delayed): (adult stage, RNA in situ) PMID:23093424
- Ulp1 (Ulp1): (oogenesis, RNA in situ) PMID:18755298
- Zfrp8 (Zinc finger protein RP-8): (adult stage, immunohistochemistry) PMID:24381196; (oogenesis, immunohistochemistry) PMID:24381196
- Prip (prip): (adult stage, RNA in situ) PMID:22252300
- lwr (lesswright): (oogenesis, RNA in situ) PMID:18755298
- sgg (shaggy): (adult stage, in situ reporter) PMID:18355804
- Su(var)3-3 (Suppressor of variegation 3-3): (adult stage, immunohistochemistry) PMID:21482791
- AGO3 (Argonaute 3): (oogenesis, immunohistochemistry) PMID:24381196; (adult stage, immunohistochemistry) PMID:24381196
- mu2 (mutator 2): (adult stage, northern) PMID:10388821; (oogenesis, northern) PMID:10388821
- cup (cup): (adult stage, RNA in situ) PMID:9118812; (oogenesis, RNA in situ) PMID:9118812
- exu (exuperantia): (oogenesis, RNA in situ) PMID:1752438; (adult stage, RNA in situ) PMID:1752438
- mys (myospheroid): (oogenesis, immunohistochemistry) PMID:17363255
- Cbl (Cbl proto-oncogene): (oogenesis, RNA in situ) PMID:16844358
- nod (no distributive disjunction): (oogenesis, transcript expression) PMID:2144792; (adult stage, transcript expression) PMID:2144792
- cni (cornichon): (adult stage, RNA in situ) PMID:7540118; (oogenesis, RNA in situ) PMID:7540118
- Wnt4 (Wnt oncogene analog 4): (adult stage, RNA in situ) PMID:27364467
- apt (apontic): (oogenesis, RNA in situ) PMID:10021333
- spn-E (spindle E): (adult stage, northern) PMID:7590230; (oogenesis, northern) PMID:7590230
- ball (ballchen): (adult stage, immunohistochemistry) PMID:24876388
- Tsp42Ee (Tetraspanin 42Ee): (adult stage, in situ reporter) PMID:18355804
- brn (brainiac): (oogenesis, northern) PMID:8812107; (adult stage, northern) PMID:8812107
- Surf4 (Surfeit 4): (adult stage, in situ reporter) PMID:18355804
- Gprk2 (G protein-coupled receptor kinase 2): (adult stage, immunohistochemistry) PMID:9217001; (oogenesis, immunohistochemistry) PMID:9217001
- Fas3 (Fasciclin 3): (adult stage, immunohistochemistry) PMID:12163413
- zpg (zero population growth): (adult stage, immunohistochemistry) PMID:11973283
- emc (extra macrochaetae): (oogenesis stage S1, immunohistochemistry) PMID:16026970
- da (daughterless): (oogenesis, RNA in situ) PMID:8149916
- G9a (G9a): (adult stage, RT-PCR) PMID:20002223
- Uba2 (Ubiquitin-like activating enzyme 2): (oogenesis, RNA in situ) PMID:18755298; (adult stage, immunohistochemistry) PMID:11884525
- par-1 (par-1): (adult stage, in situ reporter) PMID:18355804; (oogenesis, immunohistochemistry) PMID:10830165; 1 more
- scrib (scribble): (adult stage, in situ reporter) PMID:18355804; (adult stage, immunohistochemistry) PMID:18355804
- CycB (Cyclin B): (oogenesis, northern) PMID:1451670; (adult stage, northern) PMID:1451670; 2 more
- Sry-beta (Serendipity beta): (oogenesis stage S7, in situ reporter) PMID:7700229; (oogenesis stage S1, in situ reporter) PMID:7700229; 6 more
- GlcAT-S (Glucuronyltransferase S): (adult stage, in situ reporter) PMID:22252300
- stmA (stambha A): (adult stage, RNA in situ) PMID:9883579; (oogenesis, RNA in situ) PMID:9883579
- Tudor-SN (Tudor staphylococcal nuclease): (adult stage, immunohistochemistry) PMID:26808625
- Rbfox1 (RNA-binding Fox protein 1): (oogenesis, RNA in situ) PMID:20724451; (oogenesis, in situ reporter) PMID:20724451; 1 more
- tud (tudor): (adult stage, RNA in situ) PMID:1936993; (oogenesis, RNA in situ) PMID:1936993
- alpha-Spec (alpha Spectrin): (adult stage, immunohistochemistry) PMID:12163413
- Sxl (Sex lethal): (adult stage, immunohistochemistry) PMID:21949861
- 14-3-3epsilon (14-3-3epsilon): (adult stage, immunohistochemistry) PMID:12431373
- Snoo (Sno oncogene): (oogenesis, RNA in situ) PMID:17507396
- tral (trailer hitch): (adult stage, immunohistochemistry) PMID:18355804; (adult stage, in situ reporter) PMID:18355804
- bgcn (benign gonial cell neoplasm): (oogenesis, northern) PMID:10924476; (adult stage, northern) PMID:10924476
- vas (vasa): (oogenesis, immunohistochemistry) PMID:2384213; (oogenesis, northern) PMID:3052853; 3 more
- egl (egalitarian): (adult stage, immunohistochemistry) PMID:9042857; (oogenesis, immunohistochemistry) PMID:9042857
- Act5C (Actin 5C): (oogenesis, in situ reporter) PMID:27821494; (adult stage, in situ reporter) PMID:27821494
- aub (aubergine): (oogenesis, immunohistochemistry) PMID:24381196; (oogenesis, RNA in situ) PMID:11526087; 1 more
- Cul2 (Cullin 2): (oogenesis, immunohistochemistry) PMID:26206612
- CtsF (Cathepsin F): (adult stage, in situ reporter) PMID:18355804
- ph-d (polyhomeotic distal): (adult stage, RNA in situ) PMID:28305949; (oogenesis, RNA in situ) PMID:28305949
- HmgD (High mobility group protein D): (oogenesis, RNA in situ) PMID:8018733; (adult stage, RNA in situ) PMID:8018733
- fl(2)d (female lethal d): (adult stage, immunohistochemistry) PMID:15778853
- CtsL1 (Cathepsin L1): (adult stage, in situ reporter) PMID:18355804
- bru1 (bruno 1): (adult stage, immunohistochemistry) PMID:9334316; (oogenesis, RNA in situ) PMID:9334316; 2 more
- pum (pumilio): (adult stage, RNA in situ) PMID:1576962; (oogenesis, RNA in situ) PMID:1576962
- Pebp1 (Phosphatidylethanolamine-binding protein 1): (adult stage, immunohistochemistry) PMID:19309003
- qin (qin): (oogenesis, immunohistochemistry) PMID:22157814
- egg (eggless): (oogenesis, immunohistochemistry) PMID:17164421; (adult stage, immunohistochemistry) PMID:18493619; 1 more
- shu (shutdown): (oogenesis stage S4, RNA in situ) PMID:10978289; (oogenesis stage S3, RNA in situ) PMID:10978289; 3 more
- htk (hat-trick): (adult stage, immunohistochemistry) PMID:29367451; (oogenesis, immunohistochemistry) PMID:29367451
- Fer1HCH (Ferritin 1 heavy chain homologue): (adult stage, in situ reporter) PMID:18355804
- CycA (Cyclin A): (adult stage, northern) PMID:1451670; (oogenesis, northern) PMID:1451670
- shn (schnurri): (adult stage, RNA in situ) PMID:7774017; (oogenesis, RNA in situ) PMID:7774017
- Nup154 (Nucleoporin 154kD): (adult stage, northern) PMID:10511559; (oogenesis, immunohistochemistry) PMID:9732281; 2 more
- Pdi (Protein disulfide isomerase): (adult stage, in situ reporter) PMID:18355804
- Nop60B (Nucleolar protein at 60B): (adult stage, immunohistochemistry) PMID:9829824; (oogenesis, immunohistochemistry) PMID:9829824
- mei-P26 (meiotic P26): (oogenesis, immunohistochemistry) PMID:19952109; (adult stage, immunohistochemistry) PMID:19952109
- faf (fat facets): (oogenesis, transcript expression) PMID:1295747; (adult stage, transcript expression) PMID:1295747
- CtBP (C-terminal Binding Protein): (oogenesis, RNA in situ) PMID:9524128
- ovo (ovo): (oogenesis, RNA in situ) PMID:7935398; (adult stage, RNA in situ) PMID:7935398
- Lis-1 (Lissencephaly-1): (oogenesis, northern) PMID:10498683; (adult stage, northern) PMID:10498683; 1 more
- hh (hedgehog): (adult stage, immunohistochemistry) PMID:26801178
- cype (cyclope): (adult stage, in situ reporter) PMID:11514451
- l(1)G0320 (lethal (1) G0320): (adult stage, in situ reporter) PMID:18355804
- Su(var)3-9 (Suppressor of variegation 3-9): (oogenesis, RT-PCR) PMID:18493619
- nrv2 (nervana 2): (adult stage, in situ reporter) PMID:22252300
- wde (windei): (oogenesis, immunohistochemistry) PMID:19750210
- DCTN1-p150 (Dynactin 1, p150 subunit): (oogenesis stage S1, immunohistochemistry) PMID:7593168
- SMC1 (Structural maintenance of chromosomes 1): (adult stage, immunohistochemistry) PMID:23874232
- udd (under-developed): (adult stage, immunohistochemistry) PMID:24436420
- lin-52 (lin-52): (oogenesis, RNA in situ) PMID:22178095

Further genes annotated to more specific terms (118):
- Acf (ATP-dependent chromatin assembly factor large subunit)
- ALiX (ALG-2 interacting protein X)
- alphaTub84B (alpha-Tubulin at 84B)
- aPKC (atypical protein kinase C)
- arm (armadillo)
- bab1 (bric a brac 1)
- bam (bag of marbles)
- baz (bazooka)
- bic (bicaudal)
- BicC (Bicaudal C)
- BicD (Bicaudal D)
- boi (brother of ihog)
- btz (barentsz)
- c(2)M (crossover suppressor on 2 of Manheim)
- c(3)G (crossover suppressor on 3 of Gowen)
- Capr (Caprin)
- capu (cappuccino)
- CG1631 (uncharacterized protein)
- CG6191 (uncharacterized protein)
- CG6340 (uncharacterized protein)
- cindr (CIN85 and CD2AP related)
- cora (coracle)
- CycE (Cyclin E)
- CycG (Cyclin G)
- D2hgdh (D-2-hydroxyglutaric acid dehydrogenase)
- Dad (Daughters against dpp)
- dany (distal antenna-young)
- dap (dacapo)
- Delta (delta)
- dlg1 (discs large 1)
- dpp (decapentaplegic)
- Drat (Death resistor Adh domain containing target)
- dsx (doublesex)
- dup (double parked)
- egh (egghead)
- Eip75B (Ecdysone-induced protein 75B)
- en (engrailed)
- enc (encore)
- eya (eyes absent)
- fng (fringe)
- fs(1)Yb (female sterile (1) Yb)
- ftz-f1 (ftz transcription factor 1)
- fu (fused)
- gbb (glass bottom boat)
- gcl (germ cell-less)
- grk (gurken)
- hang (hangover)
- how (held out wings)
- Hsp83 (Heat shock protein 83)
- htl (heartless)
- if (inflated)
- Inx2 (Innexin 2)
- kek1 (kekkon 1)
- kel (kelch)
- Khc (Kinesin heavy chain)
- l(2)gl (lethal (2) giant larvae)
- LamC (Lamin C)
- LanA (Laminin A)
- Lasp (lasp)
- lili (lilipod)
- Lmx1a (LIM homeobox transcription factor 1 alpha)
- Mad (Mothers against dpp)
- mei-W68 (meiotic W68)
- mew (multiple edematous wings)
- Mgstl (Microsomal glutathione S-transferase-like)
- mio (missing oocyte)
- mir-310 (mir-310 stem loop)
- mir-let7 (let-7)
- Myc (Myc)
- N (Notch)
- nanos (nanos)
- Nost (Nostrin)
- Notum (notum)
- orb (oo18 RNA-binding protein)
- orb2 (orb2)
- osk (oskar)
- Pabp2 (Pabp2)
- papi (papi)
- par-6 (par-6)
- park (parkin)
- PIG-T (Phosphatidylinositol glycan anchor biosynthesis class T)
- piwi (P-element induced wimpy testis)
- Psa (Puromycin sensitive aminopeptidase)
- psq (pipsqueak)
- ptc (patched)
- RanBPM (Ran-binding protein M)
- RapGAP1 (Rap GTPase activating protein 1)
- Rbp9 (RNA-binding protein 9)
- rdgB (retinal degeneration B)
- RecQ4 (RecQ4 helicase)
- RNaseZ (Ribonuclease Z)
- scny (scrawny)
- scra (scraps)
- shg (shotgun)
- Six4 (Six4)
- sli (slit)
- Snr1 (Snf5-related 1)
- sov (small ovary)
- Sox100B (Sox100B)
- spoon (spoonbill)
- stau (staufen)
- stumps (stumps)
- stwl (stonewall)
- su(Hw) (suppressor of Hairy wing)
- Syx1A (Syntaxin 1A)
- Tab2 (TAK1-associated binding protein 2)
- Tbp (TATA binding protein)
- ths (thisbe)
- tj (traffic jam)
- Tm1 (Tropomyosin 1)
- toc (toucan)
- tos (tosca)
- trem (trade embargo)
- Trf2 (TATA box binding protein-related factor 2)
- trol (terribly reduced optic lobes)
- upd1 (unpaired 1)
- wg (wingless)
- yem (yemanuclein)
